microRNA set: CEP85
Species: Homo sapiens
Database: miEAA, miRTarBase mature

microRNAs (4):
- hsa-miR-671-5p
- hsa-miR-26b-5p
- hsa-miR-25-3p
- hsa-miR-92a-3p
